PPP1R3B (Homo sapiens): relations recorded in MSigDB transcription factor motif sets

PPP1R3B has its expression controlled by HIF1A; MYC; SP1.